Phenotype: increased heart left atrium weight
Species: Mus musculus
Database: Mouse Genome Informatics, Mammalian Phenotype annotations of single-gene genotypes
Description: more than average weight of the left atrium
Identifier: MP:0011915
Parent terms: is a increased heart left atrium size; is a abnormal heart left atrium weight

Genes whose perturbation gives this phenotype (2):
- Tnnc1 (troponin C, cardiac/slow skeletal): Tnnc1<tm1.1Jrpi>/Tnnc1<tm1.1Jrpi> PMID:26304555
- Ttn (titin): Ttn<tm1.1Hgra>/Ttn<tm1.1Hgra> PMID:23709671; Ttn<tm2.1Hgra>/Ttn<tm2.1Hgra> PMID:25246556
